Organism: Mus musculus
Source: Mouse Genome Informatics, Mammalian Phenotype annotations of single-gene genotypes

Genes whose perturbation gives this phenotype (6):
- Amelx (amelogenin, X-linked): Amelx<Rgsc888>/Amelx<+> PMID:20067920; Amelx<Rgsc888>/Y PMID:20067920
- Grem2 (gremlin 2, DAN family BMP antagonist): Grem2<em1Stpg>/Grem2<em1Stpg> PMID:34333627
- Lmna (lamin A): Lmna<Dhe>/Lmna<+> PMID:20376364
- pc (phocomelic): pc/pc
- Mmp14 (matrix metallopeptidase 14 (membrane-inserted)): Mmp14<tm1Ktry>/Mmp14<tm1Ktry> PMID:10737763
- Dlx5 (distal-less homeobox 5): Dlx5<tm1Jlr>/Dlx5<tm1Jlr> PMID:10433912

Phenotype: short upper incisors
reduced length of the upper set of long teeth that are the most anterior and prominent in the jaw
Identifier: MP:0030090
Synonyms: decreased maxillary incisor length; decreased upper incisor length; reduced maxillary incisor length; reduced upper incisor length; short maxillary incisors
Parent terms: is a short incisors; is a small upper incisors
